Gene set: meningioma
Species: Homo sapiens
Database: Harmonizome dataset HPO Gene-Disease Associations
Description: A central nervous system cancer that are manifested in the central nervous system and arise from the arachnoid cap cells of the arachnoid villi in the meninges. (Human Disease Ontology, DOID_3565)
Link: http://compbio.charite.de/hpoweb/showterm?id=HP:0002858
Set type: phenotype
Association: gene-phenotype associations by mapping disease genes to disease phenotypes
Measurement: association by data aggregation

Genes (17):
AKT1 ARMC5 BAP1 CHEK2 KLLN MN1 NF1 NF2 NRAS PDGFB PIK3CA PTCH1 PTEN SDHB SDHC SDHD WRN
